# regulation of myeloid cell apoptotic process

Organism: Homo sapiens
Source: Harmonizome dataset GO Biological Process Annotations 2015
Set type: biological process

Any process that modulates the frequency, rate, or extent of myeloid cell apoptotic process. (Gene Ontology, GO_0033032)

Genes (24):
- ADAM17 (ADAM metallopeptidase domain 17)
- ADIPOQ (adiponectin, C1Q and collagen domain containing)
- ANXA1 (annexin A1)
- APOH (apolipoprotein H)
- BCL2 (BCL2 apoptosis regulator)
- CCL5 (C-C motif chemokine ligand 5)
- CDKN2A (cyclin dependent kinase inhibitor 2A)
- CLEC5A (C-type lectin domain containing 5A)
- CXCR2 (C-X-C motif chemokine receptor 2)
- EPO (erythropoietin)
- FCER1G (Fc epsilon receptor Ig)
- HCAR2 (hydroxycarboxylic acid receptor 2)
- IRF7 (interferon regulatory factor 7)
- KITLG (KIT ligand)
- MAEA (macrophage erythroblast attacher, E3 ubiquitin ligase)
- MEF2C (myocyte enhancer factor 2C)
- MIF (macrophage migration inhibitory factor)
- NOD2 (nucleotide binding oligomerization domain containing 2)
- PTEN (phosphatase and tensin homolog)
- SELENOS (selenoprotein S)
- SIRT1 (sirtuin 1)
- STAT5A (signal transducer and activator of transcription 5A)
- TCP1 (t-complex 1)
- THRA (thyroid hormone receptor alpha)

Link: http://amigo.geneontology.org/amigo/term/GO:0033032
